antennal trichoid sensillum T2
Drosophila melanogaster, Alliance of Genome Resources curated wild-type expression

Antennal at4 sensillum innervated by the dendrites of ORNs Or47b and Or88a only (no ORN Or65a dendrite) (Gonzales et al., 2021).

Identifier: FBbt:00007349
Synonyms: antennal sensillum trichodeum T2
Parent terms: is a antennal trichoid sensillum at4

Genes expressed here (3):
- Obp83b (Odorant-binding protein 83b): (adult stage, immunohistochemistry) PMID:11754509
- Obp83a (Odorant-binding protein 83a): (adult stage, immunohistochemistry) PMID:11754509
- lush (lush): (adult stage, immunohistochemistry) PMID:11754509
